Organism: Homo sapiens
Source: ChEA3 tissue library, fibroblast
Content: genes co-expressed with the factor in samples of this tissue

Co-expressed genes (300):
SET, POLR3G, HSPD1, NPM1, PSIP1, SINHCAF, FAM169A, CRYGEP, JARID2, SMARCA5, LIN28A, L1TD1, CXADR, TAF4B, XRCC5, ZNF121, STK26, AGPAT5, WDHD1, USP44, KLHL23, TC2N, CRIP3, EPB41L4B, MYCN,
RPL39L, MAP7, SERBP1, TERF1, ZFP42, G3BP1, CBX2, CD24, SEPHS1, LIN28B, AIF1L, DDX18, PIM2, CAMKV, SALL4, HSP90AB1, SCG3, CCDC88C, TRIM24, STRBP, KNOP1, TFAM, SALL2, F11R, CRIPTO,
NASP, BEND4, HOOK1, AP1M2, IQGAP2, CECR2, UGP2, RP5-862P8.2, KDF1, TAFA4, MAL2, N4BP3, TRIM71, TMEM125, RIMS4, ESRP1, PRKCQ, TUNAR, BNIP3P9, GCNT2, TUBB2B, NUP205, NUDT21, UBA2, DAZL,
U2SURP, VRTN, ORC1, CSE1L, NMRK2, DDX21, PPP1CC, IGF2BP3, CNMD, GLDC, P2RY1, IGF2BP1, RCC2, VASH2, DENND1C, RBM27, PAICS, BLM, ESRP2, ZNF678, RBM47, HMMR, NLN, RP11-255H23.2, DEPDC1B,
RFC1, GRK3, HMGB3, HOMER1, PHC1, TET1, COBL, LARP7, IGDCC3, AFDN, USP9X, LARS1, FGFR2, ZNF204P, CBLC, ANAPC1, FZD3, TXLNG, GABRB3, SEMA6A, RP11-382A20.3, BUB1B, AASS, YBX2, VWDE,
CGNL1, JPH1, KIF21B, KLKB1, DCP2, NKX1-2, RIF1, VRK1, PRDM14, HAUS6, XPO1, NDC1, CRABP1, TENT5B, KDM1A, EPCAM, RPS6KA1, PRPF40A, RP11-240B13.2, GINS1, HELLS, SYT6, FGF19, CCT4, SUPT16H,
MIS18BP1, PRSS45P, HNRNPC, RCOR2, SLC16A1, GRID2, TTC9, SLC25A13, ZNF525, ZNF649, KCNQ2, PPM1B, ANKRD18CP, CDC25A, SNRPN, LCK, PAK1, DNA2, MDN1, RESF1, ARHGAP19, APELA, WNK3, FHIP1A, TDRP,
KIF2A, JMJD1C, JADE1, EPB41, CDC6, NUP155, RRP1B, NMU, PDZD4, NKAIN1, DNMT3B, CHST4, TCF15, FNBP1L, TEX10, PPAT, ZSCAN10, MAT1A, SMC3, PROKR1, SP4, SORL1, MEX3A, CWF19L2, HTR7,
PLS1, ZIC2, RSL1D1, MCM4, FRAT2, MCM10, ACVR2B, KIF21A, LRRN1, TMEM151B, LRRC8B, CDCA7L, PRKX, SRPK1, PLA2G3, CALB1, DSCC1, UGT3A2, RP11-554D14.2, RP11-114H24.2, LRATD2, PNMA3, ANKRD24, DHX15, PAIP2B,
TGS1, PHF21B, KCNK5, SELENOI, OPA1, CACNA1B, PALD1, ADD2, ZIC3, PALM3, EPHA1, SMIM24, MBTD1, FUBP1, SMARCC1, RFWD3, CLDN7, CLDN6, GPRIN2, RBM12, RAB11FIP4, GRB7, KDM6A, PARP1, LRBA,
PLEKHG4B, LYAR, RPRD1A, PDE7A, LRPPRC, GMPS, SLC7A3, FGFBP3, XPO5, HTR2C, LHFPL4, TICRR, SMC6, RPS6P12, PTPN6, ZBTB44, ADGRV1, KLHDC7A, TJP3, CDS1, PPP1R16B, PHLPP1, DLGAP5, CHML, AGTPBP1,
WSCD1, JPT2, POLA1, MTREX, SPTBN2, SPINT1, BUB1, ZNF732, TEX15, TMEM215, VN1R51P, NAP1L1, KCNG3, PRIM1, DCAF12L1, NUDT10, IL17RD, RIMS3, XPO4, CCT6A, IGSF21, BEX5, GRIP1, ARFGEF3, DTL

Transcription factor: CEBPZ (CCAAT enhancer binding protein zeta)
